Organism: Homo sapiens
Source: Harmonizome dataset Kinase Library Serine Threonine Kinome Atlas
Set type: kinase
Association: substrate-kinase associations from high-thorughput phosphoproteomics data
Measurement: protein phosphorylation by PSPA

Genes (100):
GIT2, IRS1, ARHGEF17, CAD, MYCT1, SLC20A1, EML4, RAB3A, ARHGAP39, ZNF106, DAPP1, SENP3, TJP1, ARPP21, TOPORS, R3HDM1, EZH2, TERF1, RASSF1, TBC1D4, PTK6, H2BC21, LARP7, SFMBT1, PHB2,
AKT1, CCR5, ARPC5, RAB35, RAB3D, RAB3C, RAB3B, TTK, PAPOLG, CREBBP, PLN, TCF20, ADAR, HSP90AB1, NCF4, RAB1A, RAB1B, NECTIN2, PLCG1, ZNF202, TERF2IP, CRTC2, SRSF4, PTGFRN, LTB4R2,
PTPN12, POLR3D, EPRS1, AUTS2, AQP5, DAPK3, STK10, HDAC1, SYNM, PREX1, NOP2, GTF3C1, MEFV, PARD3, CAMKK1, SH3KBP1, H2BC26, DDA1, PPHLN1, BMPER, PHF3, ADARB1, DSP, SAFB2, CDR2L,
NPAT, REEP4, DLG1, GRWD1, EIF3A, BARD1, PPP1R3G, INPP5D, PFN1, PPP6R3, EI24, REEP3, CTNND1, TNRC18, NHERF1, CLK2, KIF4A, TRIM24, RAB3IL1, SH2D3A, RAB8B, RAB8A, PRKRA, BLVRA, KIF19

Set: YANK2
serine/threonine kinase 32B.  (NCBI Entrez Gene Database, 55351)
